Organism: Homo sapiens
Source: ChEA3 tissue library, brain
Content: genes co-expressed with the factor in samples of this tissue

Co-expressed genes (300):
C11orf97, OR3A3, UGT2A3, FAM25A, LGALS9DP, RP11-351O2.2, CTD-2547E10.6, RP11-192I24.1, C3orf85, RP11-506K19.1, RP5-944M2.4, SAA2-SAA4, AF011889.5, RP11-215A19.2, RP11-588H23.5, OOSP1, UGT2B17, RP11-403I13.4, RP11-403I13.9, RP11-382B18.5, IGHG4, DUXAP8, AC055876.1, TSSK1B, IFITM4P,
OR6E1P, AC213203.1, XXBAC-BPG181B23.6, RP1-73A14.1, RP11-100G15.10, RPSAP35, RP11-368M16.7, RP11-788A1.1, AC007389.1, AC027682.1, RP11-20P5.2, RP11-672F9.1, PIK3R6, MBL3P, IGHG2, GRIFIN, NLRP3P1, RP11-885B4.2, RNASE2, LA16C-60H5.7, TP53TG3D, RP11-369J21.13, CD48, CCDC179, TRPC5OS,
RP3-465N24.5, TP53TG3, ST3GAL1P1, SCAMP1, CTD-2285G11.1, ZBTB45P1, RP11-69H7.2, CEACAM20, AC018755.18, ASCL5, AC005041.11, GJB4, RP11-569D9.5, IGKJ2, RP11-496I2.5, ALPI, KRTAP5-2, RP11-392E22.5, RP11-249L12.1, SYT14P1, CLDN34, FOXA1, ZNF705A, GLUD1P6, ENPP7P3,
DEFB109B, OR5BK1P, SNAPC5P1, OR5BT1P, ACSM4, RP11-32B5.2, MMP12, RNASE3, CD177P1, VENTXP7, CRNN, RP1-172N19.1, RP11-486O13.5, ABCB1, IGLC1, SPINK7, SULF1, ADAM6, RP11-131M6.1, PVALEF, LILRA3, AL590763.16, GS1-600G8.4, OR2C3, GS1-259H13.13,
RP11-1223D19.2, AL008723.1, RP11-402P6.9, AC093724.2, DMBT1, OR5AH1P, GPR79P, ACSM5P1, KRT4, RP11-303G3.6, KRT6C, RP11-605P22.1, KRT13, RP11-343C2.9, REG3A, RP11-175I6.1, AP005242.1, RP11-955H22.2, DEFB109A, RP11-513O17.1, ANTXRLP1, MRPL42P4, AC023908.1, RP11-495P10.10, PRSS2,
RP4-809F18.1, CIMIP1, GUCY2C, RP11-106M3.2, RP11-100G15.12, OR1D3P, BMS1P7, TMEM139, RP11-402G3.3, RP11-402P6.13, SNX18P26, DEFB131A, RP11-481L19.3, RP11-403P17.5, RPL23AP1, FER1L6, RP11-84A14.6, RP11-402G3.5, FAM91A3P, AC138028.1, TFF3, TRGV1, GOLGA8M, DYNLT5, CDX1,
OTOL1, RP11-141C7.5, SPAG6, SLC6A21P, RP11-690I21.3, RP11-403F21.4, GOLGA6A, SLC25A24P1, UOX, DEFB109D, NBEAP3, RP11-508N22.9, RNF186, SFTA2, FOXJ1, PDZK1P1, AC004381.8, KHDRBS2, ZP3RP, AC010642.2, INHCAP, NEURL4, NEFL, CYP4A26P, LY6D,
CFAP99, RFPL1, RP11-903H12.5, ANKRD62P1, PFN1P4, RP11-123K3.4, CSPG4P11, AHCYP8, XXBAC-BPG32J3.20, RP11-301M17.1, RP11-73B2.6, RP11-15B24.3, PFN1P3, YTHDF3, MOXD2P, DPYS, FAM238A, AC010547.9, MAL2, AL365273.1, VPS11, FGF7P2, BMS1P21, TRIM26BP, SULF2,
RP11-50E11.2, CDK3, FMO2, CH17-478G19.2, F5, RP11-206L10.8, F11, RP11-23J9.6, CCND2P1, KCNK4, RP11-218C23.1, CADM3, MGAM2, GOLGA6D, CSPG4P5, SPON1, RP11-474N8.9, GHRHR, PARP4P3, AL589743.1, KIAA0040, LMX1A, FOXA2, R3HDM2P1, CFC1,
AC131097.4, IFNWP19, BMS1P3, SEC16B, CSAG1, RP11-763B22.3, C1QTNF3-AMACR, TNF, RP11-58C22.1, SERPINF2, BP-2171C21.2, MAPK15, NTN1, CTB-161M19.2, CDHR3, ARMC3, SASH3, AC073135.8, CICP6, RP11-23J9.7, TRMT112P5, MAGEA3, HSFY2, CFAP47, LYPD8,
ENPP7P4, OR8T1P, CALML3, RP11-248C1.3, RPS21P4, DRC1, PTPRO, AC073464.7, TMEM238L, PPP1R2, ANKRD66, RP13-210D15.4, RP11-810K23.6, ODAD1, NCBP2L, CDIPTOSP, CACNA1H, IL6, EFNB3, C14orf180, GJA5, RETNLB, PCED1B, PGBD4P3, ENPP7P1,
CSPG4P10, CIDEC, RP11-119J18.1, AC130709.1, CAPSL, ALCAM, LILRA1, KRT18P34, IGHG3, KCNQ1, CATSPERZ, RP11-250H24.2, RP11-74M13.5, CSPG4P13, AC068279.3, OR4N2, PPP1R2P1, CAPN3, RTL1, FAM86KP, DUXAP9, MAZ, FCGR1A, STRIP1, SIGLEC22P

Transcription factor: FERD3L (Fer3 like bHLH transcription factor)
